Phenotype: cranial nerve VI
Species: Danio rerio
Database: ZFIN single-gene phenotypes, by affected structure or process
Description: Cranial nerve which exits the medulla oblongata and controls the lateral movement of the eye. The caudal and rostral roots fuse together and course rostrally once they are outside the brainstem. The abducens nerve innervates the lateral rectus extraocular muscle.
Identifier: ZFA:0000310
Synonyms: abducens nerve; CN-VI; nervus abducens
Parent terms: is a cranial nerve
Aspect: zebrafish anatomy

Genes whose perturbation gives this phenotype (4):
- agrn (agrin): (axon decreased length) WT + MO1-agrn ZDB-PUB-061205-2
- chn1 (chimerin 1): (decreased size) rw0Tg; vu19Tg + MO1-chn1 ZDB-PUB-231019-59
- olig2 (oligodendrocyte lineage transcription factor 2): (motor neuron decreased amount) vu12Tg + MO4-olig2 ZDB-PUB-090302-28
- wnt1 (wingless-type MMTV integration site family, member 1): (hypoplastic) WT + MO1-wnt1 ZDB-PUB-050125-4
